Organism: Mus musculus
Source: CellMarker 2.0
Tissue: Cochlea
Condition: normal

Marker genes (2):
- Atp2a3 (ATPase, Ca++ transporting, ubiquitous): experiment (PMID 30865901)
- Otof (otoferlin): experiment (PMID 30865901)

Cell type: Inner hair cell, Cochlea
Papers: Insights into the Biology of Hearing and Deafness Revealed by Single-Cell RNA Sequencing. Cell reports 2019 (PMID 30865901)
